Phenotype: increased bone mineral density of femur
Species: Mus musculus
Database: Mouse Genome Informatics, Mammalian Phenotype annotations of single-gene genotypes
Description: elevation in the quantitative measurement value of mineral content of bone in the long bone of the thigh
Identifier: MP:0020011
Synonyms: increased BMD of femur; increased femur bone mineral density
Parent terms: is a increased bone mineral density; is a abnormal bone mineral density of femur

Genes whose perturbation gives this phenotype (17):
- Ager (advanced glycosylation end product-specific receptor): Ager<tm1.1Arnd>/Ager<tm1.1Arnd> PMID:16403440
- Bmp3 (bone morphogenetic protein 3): Bmp3<tm1Kml>/Bmp3<tm1Kml> PMID:11138004
- Cnmd (chondromodulin): Cnmd<tm1Ska>/Cnmd<tm1Ska> PMID:12509461
- Cxxc5 (CXXC finger 5): Cxxc5<tm1Kych>/Cxxc5<tm1Kych> PMID:25633194
- Grem2 (gremlin 2, DAN family BMP antagonist): Grem2<tm1Lex>/Grem2<tm1Lex> PMID:24686385
- Idua (iduronidase, alpha-L): Idua<tm1.1Kmke>/Idua<tm1.1Kmke> PMID:19751987
- Khdrbs1 (KH domain containing, RNA binding, signal transduction associated 1): Khdrbs1<tm1Rchd>/Khdrbs1<tm1Rchd> PMID:16362077
- Mstn (myostatin): Mstn<tm1Sjl>/Mstn<tm1Sjl> PMID:12704695
- Nbr1 (NBR1, autophagy cargo receptor): Nbr1<tm1Whca>/Nbr1<tm1Whca> PMID:20616007
- Nos2 (nitric oxide synthase 2, inducible): Nos2<tm1Mrl>/Nos2<tm1Mrl> PMID:15777672
- Ostf1 (osteoclast stimulating factor 1): Ostf1<tm1(NCOM)Cmhd>/Ostf1<tm1(NCOM)Cmhd> PMID:28936620
- Siglec15 (sialic acid binding Ig-like lectin 15): Siglec15<tm1Yohi>/Siglec15<tm1Yohi> PMID:23238125
- Smurf1 (SMAD specific E3 ubiquitin protein ligase 1): Smurf1<tm1Yez>/Smurf1<tm1Yez> PMID:15820682
- Sost (sclerostin): Sost<tm1Paz>/Sost<tm1Paz> PMID:18269310; Sost<tm1Lhe>/Sost<tm1Lhe> PMID:19419300; Sost<tm1(KOMP)Vlcg>/Sost<tm1(KOMP)Vlcg> PMID:20952383
- Sqstm1 (sequestosome 1): Sqstm1<tm1Keta>/Sqstm1<tm1Keta> PMID:29555685
- Tm4sf19 (transmembrane 4 L six family member 19): Tm4sf19<em1Sjkm>/Tm4sf19<em1Sjkm> PMID:38016540; Tm4sf19<em2Sjkm>/Tm4sf19<em2Sjkm> PMID:38016540
- Tyrobp (TYRO protein tyrosine kinase binding protein): Tyrobp<tm1Ttk>/Tyrobp<tm1Ttk> PMID:12569157
